# TG(20:4(8Z,11Z,14Z,17Z)/14:0/22:6(4Z,7Z,10Z,13Z,16Z,19Z))

Organism: Homo sapiens
Source: Harmonizome dataset HMDB Metabolites of Enzymes
Set type: metabolite
Association: protein-metabolite associations by manual literature curation
Measurement: association by literature curation

Genes (34):
- APOA5 (apolipoprotein A5)
- LIPE (lipase E, hormone sensitive type)
- APOB (apolipoprotein B)
- APOA1 (apolipoprotein A1)
- MOGAT3 (monoacylglycerol O-acyltransferase 3)
- PLB1 (phospholipase B1)
- PNPLA3 (patatin like domain 3, 1-acylglycerol-3-phosphate O-acyltransferase)
- LIPF (lipase F, gastric type)
- APOE (apolipoprotein E)
- DGAT1 (diacylglycerol O-acyltransferase 1)
- MTTP (microsomal triglyceride transfer protein)
- PNLIPRP2 (pancreatic lipase related protein 2 (gene/pseudogene))
- LPL (lipoprotein lipase)
- CPT1B (carnitine palmitoyltransferase 1B)
- APOC3 (apolipoprotein C3)
- SLC27A1 (solute carrier family 27 member 1)
- MOGAT2 (monoacylglycerol O-acyltransferase 2)
- CES1 (carboxylesterase 1)
- DGAT2 (diacylglycerol O-acyltransferase 2)
- MOGAT1 (monoacylglycerol O-acyltransferase 1)
- PNPLA4 (patatin like domain 4, phospholipase and triacylglycerol lipase)
- P4HB (prolyl 4-hydroxylase subunit beta)
- PNLIPRP1 (pancreatic lipase related protein 1)
- CPT1A (carnitine palmitoyltransferase 1A)
- LIPA (lipase A, lysosomal acid type)
- LIPC (lipase C, hepatic type)
- LIPG (lipase G, endothelial type)
- CD36 (CD36 molecule (CD36 blood group))
- CPT2 (carnitine palmitoyltransferase 2)
- CETP (cholesteryl ester transfer protein)
- PNLIP (pancreatic lipase)
- CEL (carboxyl ester lipase)
- MGLL (monoglyceride lipase)
- APOA4 (apolipoprotein A4)

Link: http://www.hmdb.ca/metabolites/HMDB55539
